# Msx2

Organism: Mus musculus
Source: miEAA, miRTarBase mature

microRNAs (7):
- mmu-miR-181a-5p
- mmu-miR-329-3p
- mmu-miR-362-3p
- mmu-miR-466i-3p
- mmu-miR-615-5p
- mmu-miR-684
- mmu-miR-712-5p
